Gene list: RNF114
Species: Homo sapiens
Database: Enrichr library Enrichr Submissions TF-Gene Coocurrence
Set type: genes that most often occur with a transcription factor in gene lists submitted by users
Resource: http://amp.pharm.mssm.edu/Enrichr

Genes (299):
ACSL1, ACTB, ACTG1, ACTN1, ADAR, ADM, ALDOA, ANXA1, ANXA2, ANXA5, ARF4, ATF3, ATF4, ATP1B1, ATP6V0E1, AURKB, B2M, BHLHE40, BRD2, BST2, BTG1, CALM1, CCND1, CD44, CD47,
CD55, CD74, CDKN1A, CEBPB, CELSR1, CFL1, CFLAR, CHMP4B, CLIC4, CMPK2, CNBP, CSE1L, CSRNP1, CSRP1, CSTB, CTDSP2, CTSB, CTSC, CTSS, CXCL10, DDIT4, DDOST, DDR2, DDX5, DHX15,
DHX58, DNAJA1, DNPEP, DPYSL2, DSTN, DTX3L, DUSP1, DUSP6, EEF1A1, EEF2, EFNA2, EGR1, EHD1, EIF1, EIF2AK2, EIF2S2, EIF4A2, EIF4B, EIF5, ENO1, EPRS1, EPSTI1, EZR, FKBP5, FLNB,
FOS, FTH1, GADD45A, GADD45B, GAPDH, GBP2, GCH1, GDF15, GDI2, GLRX, GLUL, GNAS, GPI, GRN, H1-2, H2AZ1, H3-3B, HELZ2, HERC6, HIF1A, HINT1, HNRNPA2B1, HOOK1, HOOK2, HSP90AA1,
HSP90AB1, HSP90B1, HSPA5, HSPA8, HSPA9, HSPB1, HSPD1, HSPH1, ICAM1, ID2, IER3, IFI35, IFI44, IFIH1, IFIT1, IFIT2, IFIT3, IFITM1, IFITM2, IFITM3, IRF1, IRF2BP2, IRF7, IRF9, ISG15,
ISG20, ITM2B, ITM2C, JUN, JUNB, KARS1, KLF6, KPNB1, LAP3, LAPTM4A, LASP1, LDHA, LGALS1, LGALS3, LGALS3BP, LGMN, LITAF, LRIG1, LY6E, MARCKSL1, MCL1, MLF2, MRPL41, MRPS12, MRPS7,
MT2A, MTHFD2, MX1, MYC, MYD88, MYL12A, NAMPT, NAP1L1, NAPSA, NCOA3, NDRG1, NFE2L2, NFKBIA, NFKBIZ, NMI, NONO, NPC2, NPPC, NT5C3A, NUCLEOLIN, OAS2, OAS3, OASL, ODC1, OGFR,
P4HB, PABPC1, PARP12, PARP14, PARP9, PCNA, PDPK1, PFKFB3, PFN1, PGK1, PIGU, PIM1, PITRM1, PKM, PKN1, PML, PNP, PNPT1, POLR1B, POLR1G, PPA1, PPP1R15A, PRDX1, PRDX6, PRKCSH,
PRNP, PSAP, PSMA5, PSMA7, PSMB10, PSMB8, PSMB9, PSME1, PSME2, PTMA, PTPN1, PTTG1IP, PXDN, RAC1, RAN, RIGI, RNF213, RPL12, RPL13A, RPL15, RPL22, RPL3, RPL5, RPLP0, RPS15,
RPS19, RPS21, RPS3, RPS5, RPS6, RPS9, RSAD2, RTN4, RTP4, S100A10, S100A6, SAMD9L, SAMHD1, SAT1, SDC4, SDCBP, SERBP1, SET, SGK1, SHISA5, SLC25A5, SLC38A2, SLC3A2, SLC7A5, SLFN5,
SOD2, SP100, SP110, SQSTM1, STAT1, STAT2, STAT3, SUB1, TAGLN2, TAP1, TAP2, TAPBP, TDRD7, TENT5A, TFRC, TGM2, THBS1, TMBIM6, TNFAIP3, TNFSF10, TOP1, TPI1, TRAF3, TRAFD1, TRIM21,
TRIM25, TSC22D1, TSPO, TUBA1A, TUBA1B, TUBA4A, TUBB, TXNIP, UBA7, UBC, UBE2L6, USP18, VEGFA, VIM, WARS1, XAF1, XBP1, YWHAB, YWHAZ, ZC3HAV1, ZFP36, ZFP36L1, ZFP36L2, ZNFX1
